PGR (Homo sapiens): relations recorded in curated interaction databases

PGR interacts with ACLY (IntAct) [PMID 33846359]; ACTG1 (IntAct) [PMID 33846359]; ALDH2 (IntAct) [PMID 33846359]; ALDOA (IntAct) [PMID 33846359]; ANP32A (BioGRID) [PMID 15308690]; ANXA2 (IntAct) [PMID 33846359]; APEX2 (HPRD) [PMID 12650714]; APOB (IntAct) [PMID 33846359]; ARID1A (BioGRID) [PMID 19609353]; BATF3 (BioGRID/HPRD) [PMID 12101239, 12650714]; BCAS2 (BIND/BioGRID/HPRD) [PMID 15694360]; BMI1 (BioGRID) [PMID 29202468]; BPTF (BioGRID) [PMID 21447625]; BRCA1 (BioGRID) [PMID 16109739, 21531767]; C4A (IntAct) [PMID 26153859]; CCNA1 (BioGRID) [PMID 15601848]; CCNA2 (HPRD) [PMID 15601848]; CDC25B (BioGRID) [PMID 11689696]; CDK2 (BioGRID) [PMID 15601848, 21447625]; COPS5 (BioGRID) [PMID 10722692]; CPNE3 (IntAct) [PMID 33846359]; CSNK2A1 (HPRD) [PMID 7983041]; CUEDC2 (IntAct/BioGRID/HPRD) [PMID 17347654]; DAP3 (BioGRID) [PMID 10903152]; DBT (IntAct) [PMID 33846359].
PGR interacts with DDX3X (IntAct) [PMID 33846359]; DDX5 (IntAct) [PMID 33846359]; DDX54 (BioGRID/HPRD) [PMID 12466272]; DHCR24 (IntAct) [PMID 33846359]; DNAJA1 (BioGRID) [PMID 11809754]; DNAJC2 (BIND) [PMID 15802566]; DNAJC7 (BioGRID) [PMID 18620420, 20661446]; DSP (IntAct) [PMID 33846359]; EEF1A1P5 (IntAct) [PMID 33846359]; EEF1G (IntAct) [PMID 33846359]; EEF2 (IntAct) [PMID 33846359]; EIF4A1 (IntAct) [PMID 33846359]; EIF4G1 (IntAct) [PMID 33846359]; ENO1 (IntAct) [PMID 33846359]; EP300 (BioGRID) [PMID 12574227]; ERBB2 (BIND/IntAct) [PMID 15643424, 20876300]; ESR1 (BIND/IntAct/BioGRID/HPRD) [PMID 12612073, 15019994, 16282588, 22396492, 26153859]; FASN (IntAct) [PMID 33846359]; FGFR2 (BioGRID) [PMID 21464042]; FKBP4 (BioGRID) [PMID 20661446]; FKBP5 (IntAct/BioGRID/HPRD) [PMID 12538866, 20661446, 22891251, 33846359]; GAPDH (IntAct) [PMID 33846359]; GATA3 (IntAct) [PMID 26153859]; GNAI1 (BioGRID) [PMID 16484338]; GRHL2 (IntAct) [PMID 26153859].
PGR interacts with GRN (IntAct) [PMID 33846359]; H3-4 (BIND) [PMID 15019994]; H4C1 (BIND) [PMID 15019994]; H4C11 (BIND) [PMID 15019994]; H4C12 (BIND) [PMID 15019994]; H4C13 (BIND) [PMID 15019994]; H4C14 (BIND) [PMID 15019994]; H4C15 (BIND) [PMID 15019994]; H4C16 (BIND) [PMID 15019994]; H4C2 (BIND) [PMID 15019994]; H4C3 (BIND) [PMID 15019994]; H4C4 (BIND) [PMID 15019994]; H4C5 (BIND) [PMID 15019994]; H4C6 (BIND) [PMID 15019994]; H4C8 (BIND) [PMID 15019994]; H4C9 (BIND) [PMID 15019994]; HDAC3 (BioGRID) [PMID 19706513]; HERC4 (BioGRID) [PMID 35244538]; HMGB1 (BioGRID) [PMID 9671457]; HMGB2 (BioGRID/HPRD) [PMID 9671457]; HNRNPA1 (IntAct) [PMID 33846359]; HNRNPA3 (IntAct) [PMID 33846359]; HNRNPF (IntAct) [PMID 33846359]; HNRNPK (IntAct) [PMID 33846359]; HNRNPU (IntAct) [PMID 33846359].
PGR interacts with HSP90AA1 (IntAct/DIP/BioGRID) [PMID 9178755, 18620420, 33846359]; HSP90AB1 (IntAct/BioGRID) [PMID 33846359, 36279628]; HSP90AB2P (IntAct) [PMID 33846359]; HSPA1A (BioGRID) [PMID 11809754]; HSPA1B (BioGRID) [PMID 11809754]; HSPA4 (BioGRID) [PMID 18620420]; HSPA5 (IntAct) [PMID 33846359]; HSPA7 (BioGRID) [PMID 11809754]; HSPA8 (IntAct) [PMID 33846359]; HSPA9 (IntAct) [PMID 33846359]; HSPD1 (IntAct) [PMID 33846359]; IFI35 (BIND) [PMID 15643424]; IMMT (IntAct) [PMID 33846359]; JDP2 (IntAct/BioGRID/HPRD) [PMID 12101239, 17347654]; JUP (IntAct) [PMID 33846359]; KAT2B (BIND/BioGRID) [PMID 9223281, 16728408]; KLF9 (BIND/IntAct/BioGRID/HPRD) [PMID 12672823]; LIG3 (IntAct) [PMID 33846359]; LMNA (IntAct) [PMID 33846359]; MAGEA11 (BioGRID) [PMID 21730049, 22891251]; MAPK1 (BioGRID) [PMID 17081988]; MATR3 (IntAct) [PMID 33846359]; NCOA1 (IntAct/BioGRID/HPRD) [PMID 10722692, 12529333, 16282588, 16728408, 19706513, 21273440 and 1 more]; NCOA2 (BioGRID) [PMID 16728408, 29202468]; NCOA3 (IntAct/BioGRID/HPRD) [PMID 10757795, 15937332, 16728408, 19357364, 26153859].
PGR interacts with NCOR1 (BioGRID) [PMID 19147702]; NCOR2 (IntAct/BioGRID) [PMID 10757795, 12771131, 17347654]; NONO (IntAct) [PMID 33846359]; NPM1 (IntAct) [PMID 33846359]; NR0B1 (BioGRID) [PMID 12771131]; NRIP1 (IntAct) [PMID 26153859]; PA2G4 (IntAct) [PMID 33846359]; PARP1 (IntAct/BioGRID) [PMID 10750018, 33846359]; PIAS1 (IntAct/DIP/HPRD) [PMID 11117529, 17053081]; PIAS2 (BioGRID) [PMID 11117529]; PIAS3 (DIP/HPRD) [PMID 11117529]; PKM (IntAct) [PMID 33846359]; POLR3H (BioGRID) [PMID 33961781]; POU2F1 (BioGRID/HPRD) [PMID 10480874]; POU2F2 (BioGRID) [PMID 10480874]; PPP5C (BioGRID) [PMID 20661446]; PRDM2 (BioGRID) [PMID 15282304]; PRDX1 (IntAct) [PMID 33846359]; PRKDC (BioGRID) [PMID 10750018]; PRMT2 (BIND/IntAct/HPRD) [PMID 12039952]; PTGES3 (IntAct) [PMID 33846359]; PUF60 (IntAct) [PMID 33846359]; RAN (IntAct) [PMID 33846359]; RBBP4 (IntAct) [PMID 33846359]; RBM23 (BIND/BioGRID/HPRD) [PMID 15694343].
PGR interacts with RBM39 (BIND/BioGRID/HPRD) [PMID 15694343]; RELA (BioGRID/HPRD) [PMID 8626413]; RNF4 (BioGRID) [PMID 9710597]; RPA1 (IntAct) [PMID 33846359]; RPL3 (IntAct) [PMID 33846359]; RPL4 (IntAct) [PMID 33846359]; RPL6 (IntAct) [PMID 33846359]; RPLP0 (IntAct) [PMID 33846359]; RPS3A (IntAct) [PMID 33846359]; RPS8 (IntAct) [PMID 33846359]; RUVBL1 (IntAct) [PMID 33846359]; RUVBL2 (IntAct) [PMID 33846359]; SEPTIN7 (IntAct) [PMID 33846359]; SEPTIN9 (IntAct) [PMID 33846359]; SFPQ (IntAct) [PMID 33846359]; SGTA (BioGRID) [PMID 24753260]; SLC25A3 (IntAct) [PMID 33846359]; SLC25A5 (IntAct) [PMID 33846359]; SMARCA1 (BioGRID) [PMID 16740656]; SMARCD1 (IntAct/BioGRID) [PMID 12917342]; SMARCE1 (BioGRID) [PMID 19609353]; SNW1 (HPRD) [PMID 12650714]; SORBS1 (HPRD) [PMID 12650714]; SP1 (BIND/IntAct/BioGRID) [PMID 15019994, 18202149, 21184768]; SPOP (BioGRID) [PMID 26693071].
PGR interacts with SRC (IntAct/BioGRID/HPRD) [PMID 12612073, 12650714, 15601848, 15937332]; STAT3 (IntAct/BioGRID) [PMID 20876300, 21184768]; STAT5A (BioGRID) [PMID 21464042]; STAT5B (BioGRID) [PMID 21464042]; STIP1 (IntAct) [PMID 33846359]; STUB1 (BioGRID) [PMID 20661446]; SUMO2 (IntAct) [PMID 26153859]; SYNCRIP (IntAct) [PMID 33846359]; TAF1B (BioGRID) [PMID 12511607]; TBP (IntAct/DIP) [PMID 24909783]; TDG (IntAct/BioGRID) [PMID 12874288, 16282588]; TLE3 (IntAct) [PMID 26153859]; TMPO (IntAct) [PMID 33846359]; TP53 (BIND) [PMID 8940078, 9235949]; TRIM24 (HPRD) [PMID 9115274]; TRPS1 (IntAct) [PMID 26153859]; TUBA1B (IntAct) [PMID 33846359]; TUBB (IntAct) [PMID 33846359]; TUBB4B (IntAct) [PMID 33846359]; UBA52 (IntAct) [PMID 33846359]; UBE3A (DIP/BioGRID/HPRD) [PMID 9891052, 36109631]; UBR5 (BioGRID/HPRD) [PMID 12011095]; XRCC5 (IntAct/BioGRID) [PMID 10750018, 33846359]; XRCC6 (IntAct/BioGRID/HPRD) [PMID 10750018, 33846359]; YBX1 (IntAct) [PMID 33846359].
PGR interacts with ZBTB17 (DIP/HPRD) [PMID 11117529].